# Acute Megakaryoblastic Leukemia

Organism: Homo sapiens
Source: miEAA, HMDD precursor

microRNAs (2):
hsa-mir-99a, hsa-mir-125b-2
